GO term: regulation of receptor recycling
Species: Drosophila melanogaster
Database: Gene Ontology annotations
Description: Any process that modulates the frequency, rate, or extent of receptor recycling.
Identifier: GO:0001919
Parent terms: is a regulation of signaling; is a regulation of macromolecule metabolic process
Regulates: regulates receptor recycling
Child terms with annotated genes: negative regulation of receptor recycling (3); positive regulation of receptor recycling (1)
Aspect: biological process
Evidence codes: IBA biological aspect of ancestor; IEA electronic annotation

Genes annotated directly (1):
- Lamtor1 (Late endosomal/lysosomal adaptor, MAPK and MTOR activator 1): involved in, IEA; IBA

Further genes annotated to more specific terms (4):
- Fak (Focal adhesion kinase)
- mir-252 (mir-252 stem loop)
- numb (numb)
- Usp8 (Ubiquitin specific protease 8)
